# primary ovarian insufficiency 13

Organism: Saccharomyces cerevisiae S288C
Source: Alliance of Genome Resources disease annotations
Evidence codes: IEA electronic annotation

A primary ovarian insufficiency that has material basis in homozygous mutation in the MSH5 gene on chromosome 6p21.

Associated genes (1):
- MSH5 (MutS family protein MSH5): implicated via orthology, IEA based on MSH5 (Hsa), Msh5 (Mmu)

Identifier: DOID:0080870
Synonyms: POF13; premature ovarian failure 13
Parent terms: is a autosomal recessive disease; is a primary ovarian insufficiency
